Organism: Drosophila melanogaster
Source: FlyBase phenotype annotations (phenotypic class, or the anatomical structure affected)

Genes whose perturbation gives this phenotype (1):
- vnd (ventral nervous system defective): vnd<6> PMID:17038518

Phenotype: ventral tritocerebral neuroblast
Neuroblast that is located in the ventral region of the tritocerebrum during the embryonic stage (Urbach et al., 2003).
Identifier: FBbt:00005969
Synonyms: Tv neuroblast
Parent terms: is a tritocerebral neuroblast
Child terms with annotated genes: Tv2 neuroblast (1); Tv3 neuroblast (1); Tv4 neuroblast (1); Tv5 neuroblast (1); Tv1 neuroblast (1)
